Disease: Upper limb hypertonia
Species: Homo sapiens
Database: DisGeNET, all sources
UMLS: C4021898
Class: Anatomical Abnormality

Score 0.1 to 0.3 (6):
ADCY5 GNB1 PLA2G6 PHIP MTPAP VPS37A
